GO term: 6-phosphogluconolactonase activity
Species: Arabidopsis thaliana
Database: Gene Ontology annotations
Description: Catalysis of the reaction: 6-O-phosphono-D-glucono-1,5-lactone + H2O = 6-phospho-D-gluconate + H+.
Identifier: GO:0017057
Parent terms: is a carboxylic ester hydrolase activity
Aspect: molecular function
Evidence codes: IBA biological aspect of ancestor; IDA direct assay; IEA electronic annotation; ISS sequence or structural similarity

Genes annotated directly (1):
- EMB2024 (NagB/RpiA/CoA transferase-like superfamily protein): enables, IDA PMID:19457984; IEA; IBA

Genes annotated directly: enables, IEA; ISS; IBA (4):
- PGL1 (6-phosphogluconolactonase 1)
- PGL2 (6-phosphogluconolactonase 2)
- PGL4 (6-phosphogluconolactonase 4)
- PGL5 (6-phosphogluconolactonase 5)
